Gene set: Bruck syndrome 1
Species: Homo sapiens
Database: Enrichr library Rare Diseases AutoRIF ARCHS4 Predictions
Set type: genes associated with a disease
Resource: https://amp.pharm.mssm.edu/geneshot/

Genes (200):
LRP1, GPC1, PAMR1, CREB3L1, TUBB6, NFE2L1, COPZ2, CALR, EVC, TPM4, RECK, LOX, LASP1, ADAMTS12, CLMP, COL6A2, GALNT2, FLNA, SLC12A4, THBS1, TEAD1, COL6A1, PXDN, CHPF, ITGB1,
FKBP9, PVR, COL6A3, CLIC4, GREM1, SEC61A1, NDST1, PARVA, CRTAP, TMED9, CALU, TGFB1I1, SURF4, CDH11, LOXL1, CSPG4, LMNA, COL5A1, TSPAN4, ACTN4, LTBP2, RRBP1, BCAR1, IGFBP4, BMP1,
FKBP10, NT5E, ARHGEF17, ELN, RHBDF1, WNT5B, SELENON, EFEMP2, SLC39A7, NID1, MYL9, LAMB2, ACTN1, RHOC, LGALS1, MYOF, CHPF2, SYDE1, AFAP1, CYB5R3, SDF4, NID2, SLC39A13, CRIM1, NIBAN2,
IGFBP7, KDELR2, NFATC4, THBS2, SH3BP4, FERMT2, C1R, TPM2, FBN1, SHC1, COL1A1, PTK7, DDR2, MARVELD1, CYTH3, ZNF469, SH3PXD2A, ABL1, KIRREL1, HDLBP, ITGA11, P3H1, COL1A2, MRC2, CCDC80,
NOMO1, PXDC1, CALD1, SLC4A2, ADAM9, ZC3H7B, PRRX1, TRAM2, HEG1, SCARF2, BGN, STC2, PDIA4, P4HB, TWIST2, CDC42EP1, PRRX2, EHD2, EMILIN1, POFUT2, OSMR, CEMIP, RAB11FIP5, CCN1, CD151,
MRGPRF, CAVIN1, ITGB5, EXT1, PLOD1, SNX33, DAPK3, FRMD6, TAGLN, NAGLU, FN1, PDGFRB, TMEM214, LAMB1, SSC5D, EXT2, SERPINH1, ADAMTS2, SEC24D, VEGFC, GANAB, KANK2, COL5A2, MYH9, PLOD3,
NUCB1, CDC42BPB, KDELR3, FSTL3, ADAM33, CD248, TNFRSF12A, ALDH1L2, PCOLCE, LAMA4, SPARC, ANKRD52, FBLN5, CKAP4, LTBP1, ITGBL1, CCN2, VASN, MYO1C, MFGE8, MMP2, COL12A1, COL4A2, TIMP2, MMP14,
FSTL1, GPX8, CNOT12, RRAS, MXRA7, LAMC1, CTHRC1, GNG12, HTRA1, ADGRA2, MXRA8, RCN3, COL16A1, LOXL2, PCDHGB5, TGFBI, SRPX, CAV1, IGFBP6, GAS6, FBLN2, COL3A1, NOMO2, PDLIM7, P3H3
